Organism: Gallus gallus
Source: miEAA, miRBase Seed family mature

microRNAs (1):
- gga-miR-6548-5p

microRNA set: ACAACAG
